# TFAP2D (transcription factor AP-2 delta)

Organism: Homo sapiens
Source: ChEA3 tissue library, pancreas
Content: genes co-expressed with the factor in samples of this tissue

Co-expressed genes (300):
PRAMEF8, PRAMEF7, HAS1, SSU72L5, PRAMEF34P, SSU72L1, PRAMEF2, TRIM53CP, SSU72P6, TRIM49B, PRAMEF20, TRIM48, MRGPRX1, RP11-451O18.1, SSU72L2, RP11-432M8.11, AKAP4, REN, SSU72L6, PRAMEF26, TGFBI, OR8G3, FGF1, PRAMEF14, DIRC3,
PRAMEF12, MEPE, TRIM51CP, LOX, ADAMTS2, HCG4P8, PRAMEF11, TRIM49D1, COL3A1, AC073143.1, TRIM49C, PRAMEF28P, UBTFL7, RP11-321E2.10, SSU72L4, DIRC1, PAPPA, ITGA1, TRIM49, MBD3L2, SSU72L3, FAM90A28P, IGLVI-42, FBN1, NPTX1,
CLUHP4, LOXL2, PRELID2P1, ADAM12, RAX, RP11-23J9.3, SEZ6, FABP3, PAEP, HTR5A, RP11-432M8.17, CD248, ITGA5, TRIM43, CLUHP5, PCDH8P1, RP11-432M8.9, DCDC2C, POSTN, PCDH8, NTAN1P3, RPS23P4, PDCD1LG2, PRAMEF4, INHBA,
LRRC17, MRGPRG, AGPAT5, COL5A1, TRIM67, KCNG1, BDKRB1, COL1A2, SPARC, CRHR1, KANK4, KIF5A, RP11-432M8.8, NPR2, P4HA2, MRAS, TRIM51BP, OR8G5, GLIPR1, SULF1, EPHA3, RP11-380I10.3, AEN, PRAMEF9, LONRF2P1,
KCTD11, IGKV1OR22-1, FERMT2, KRTAP20-2, SNPH, FAM180A, SPOCK1, KRTAP1-5, KCNA2, PRAMEF15, LAMA2, CT476828.11, CT476828.22, FAM27E3, DCLK3, CCIN, PLPP4, THBS2, IL11, RRM2B, IFI6, TECTB, MYOD1, DNAJB5, ELL2P3,
VGLL3, MBD3L3, EXTL1, HERC5, TAGLN, SERPIND1, PRAMEF33, GDF6, FAS, PAMR1, GDF10, GLP2R, ALOX15P2, RP11-404P21.8, UBXN8, CTHRC1, SHC4, DACT1, CCT6P4, HLA-G, SNX18P12, ARPP21, ASB5, LIMCH1, RP11-732A19.1,
EVA1A, LCE1B, TIMP3, SPATA18, PRAMEF13, OR8G7P, ITGA11, IGFBP5, SPACA1, FOLR3, FAM163B, CDH13, RP11-498M14.2, GPR176, HAS2, IGLVIV-59, PRL, ACTA2, ABHD3, C2CD2, FAM27E4, MEP1B, PTK7, ISLR, ATP10A,
SLC17A2, TRIM43CP, HS3ST2, RRAD, SESN2, RND3, IFNA2, ADAM19, TENM4, RSAD2, XYLT1, VPS26C, GALNT15, IZUMO1R, ANO10, COL4A1, DLGAP2, LIPG, GALNTL6, SPHK1, CYB5R4, DKK3, C5orf46, AL590763.16, CALHM5,
ENTR1P1, AP000445.1, MYH13, C8B, BRS3, SLC16A14P1, SLC6A6P1, RP11-232A1.2, TNR, OLFML3, HSPA4L, SPATA31D5P, SPATA31B1P, SNRPGP20, FAM90A27P, PDE12, IMPDH1P4, CAMK2A, RP11-114H7.2, SACK1G, EDIL3, NXPE2, IFIT1, RP11-231I13.2, TRIM64C,
SURF6P1, ZNF705G, OLIG2, EDA2R, LCE1E, CDH11, MYH2, SPATA31D2P, BZW1, CYP2G2P, KCNH4, CDX4, CCDC177, TPM1, SCHIP1, SPATA31D3, SERPINE1, MCFD2, KCNA1, CLUHP11, TOPAZ1, RP11-358N4.5, RAB30, IGKV1D-35, NPAP1P4,
PPP1R26P2, COL12A1, DCDC1, GIMD1, SLC9D1, IBSP, PRAMEF25, CDKN1A, CCL11, IL15, ZNF646P1, MTND2P20, RP11-669M2.2, RP11-12A20.4, RP11-402K9.1, NEGR1, RP11-12A20.6, COL6A2, MAGEB4, MYCLP2, BMP8B, MTCYBP13, AC008072.1, RP11-1137G4.5, INHBE,
ABCD1P2, GRIN2B, TMPRSS11A, SYT4, ALDH1L2, ZNF470, PRR20A, PRR20B, PRR20D, PRR20E, ABCC11, RP11-9J18.1, CALU, TMEM95, SLCO5A1, TICAM2, RCVRN, CHRNA9, HLA-L, CCDC144NL, SPATA31E2P, RP11-169L17.3, HSPA2, COL1A1, SHISA9
